Set: acetyl-CoA metabolic process
Species: Homo sapiens
Database: Harmonizome dataset GO Biological Process Annotations 2023
Description: The chemical reactions and pathways involving acetyl-CoA, a derivative of coenzyme A in which the sulfhydryl group is acetylated; it is a metabolite derived from several pathways (e.g. glycolysis, fatty acid oxidation, amino-acid catabolism) and is further metabolized by the tricarboxylic acid cycle. It is a key intermediate in lipid and terpenoid biosynthesis. (Gene Ontology, GO_0006084)
Link: http://amigo.geneontology.org/amigo/term/GO_0006084
Set type: biological process
Association: gene-biological process associations from curated gene annotations
Measurement: association by literature curation

Genes (17):
- ACLY (ATP citrate lyase)
- TDO2 (tryptophan 2,3-dioxygenase)
- MVK (mevalonate kinase)
- ACSS1 (acyl-CoA synthetase short chain family member 1)
- MVD (mevalonate diphosphate decarboxylase)
- ACACA (acetyl-CoA carboxylase alpha)
- PPCS (phosphopantothenoylcysteine synthetase)
- ACSS2 (acyl-CoA synthetase short chain family member 2)
- DIP2A (DIP2 acetate--CoA ligase A)
- PMVK (phosphomevalonate kinase)
- ACACB (acetyl-CoA carboxylase beta)
- HMGCS1 (3-hydroxy-3-methylglutaryl-CoA synthase 1)
- MLYCD (malonyl-CoA decarboxylase)
- NUDT7 (nudix hydrolase 7)
- HMGCS2 (3-hydroxy-3-methylglutaryl-CoA synthase 2)
- ACAT1 (acetyl-CoA acetyltransferase 1)
- NUDT8 (nudix hydrolase 8)
